132861-87-1
Homo sapiens, DSigDB

Evidence: ChEMBL activity

Targets (2):
- ADORA1 (adenosine A1 receptor)
- CYP1A2 (cytochrome P450 family 1 subfamily A member 2): AC50 15848.9 nM
